Organism: Caenorhabditis elegans
Source: WormEnrichr library RNAi Phenotypes WormBase 2018
Set type: genes associated with a phenotype

Genes (35):
- spdl-1 (Spindly-like protein spdl-1)
- mrpl-35 (Large ribosomal subunit protein bL35m)
- cyb-1 (G2/mitotic-specific cyclin-B1)
- srxa-10 (Serpentine receptor class XA 10)
- knl-3 (Kinetochore NuLl)
- cya-2 (Cyclin-like domain-containing protein)
- knl-1 (Outer kinetochore KNL1 complex subunit knl-1)
- rpl-35 (Large ribosomal subunit protein uL29)
- cmd-1 (Calmodulin;EF-hand domain-containing protein)
- W05G11.2 (pseudo)
- rpl-22 (Large ribosomal subunit protein eL22)
- T24A6.1 (GNAT family N-acetyltransferase)
- T07F10.5 (BRCT domain-containing protein)
- eif-2gamma (protein-synthesizing GTPase)
- cyb-2.1 (G2/mitotic-specific cyclin-B)
- F58A4.6 (DUF4807 domain-containing protein)
- hcp-3 (Histone H3-like centromeric protein hcp-3)
- ZK1248.5 (DUF1248 domain-containing protein)
- aspm-1 (Calponin-homology (CH) domain-containing protein)
- knl-2 (Kinetochore null protein 2)
- emb-30 (Abnormal embryogenesis protein 30)
- npp-12 (BIG2 domain-containing protein)
- C03B8.2 (pseudo)
- cpar-1 (Histone H3-like centromeric protein cpar-1)
- spt-16 (FACT complex subunit spt-16)
- prp-4 (Pre-mRNA processing factor 4 (PRP4)-like domain-containing protein)
- ZK678.3 (pseudo)
- cyb-2.2 (Cyclin N-terminal domain-containing protein)
- cap-1 (F-actin-capping protein subunit alpha)
- hda-1 (Histone deacetylase 1)
- cls-2 (Protein CLASP-2;TOG domain-containing protein)
- klp-19 (Kinesin-like protein klp-19)
- mrpl-37 (Large ribosomal subunit protein mL37)
- srpa-68 (Signal recognition particle subunit SRP68)
- mcm-6 (DNA replication licensing factor mcm-6)

Set: chromosome segregation variant karyomeres early emb WBPhenotype:0001077
